Organism: Homo sapiens
Source: miEAA, miRTarBase mature

microRNAs (68):
- hsa-miR-1183
- hsa-miR-129-1-3p
- hsa-miR-129-2-3p
- hsa-miR-2053
- hsa-miR-21-5p
- hsa-miR-302a-3p
- hsa-miR-302a-5p
- hsa-miR-302b-3p
- hsa-miR-302c-3p
- hsa-miR-302d-3p
- hsa-miR-302e
- hsa-miR-3119
- hsa-miR-3125
- hsa-miR-3136-5p
- hsa-miR-3152-3p
- hsa-miR-372-3p
- hsa-miR-373-3p
- hsa-miR-3916
- hsa-miR-3928-3p
- hsa-miR-4439
- hsa-miR-4474-5p
- hsa-miR-4513
- hsa-miR-454-5p
- hsa-miR-4637
- hsa-miR-4687-5p
- hsa-miR-4691-5p
- hsa-miR-4704-3p
- hsa-miR-4732-3p
- hsa-miR-506-5p
- hsa-miR-5189-3p
- hsa-miR-519a-3p
- hsa-miR-519b-3p
- hsa-miR-519c-3p
- hsa-miR-520a-3p
- hsa-miR-520b-3p
- hsa-miR-520c-3p
- hsa-miR-520d-3p
- hsa-miR-520e-3p
- hsa-miR-520f-5p
- hsa-miR-548a-3p
- hsa-miR-548ar-3p
- hsa-miR-548az-3p
- hsa-miR-548e-3p
- hsa-miR-548f-3p
- hsa-miR-548g-3p
- hsa-miR-5582-3p
- hsa-miR-569
- hsa-miR-618
- hsa-miR-633
- hsa-miR-645
- hsa-miR-6749-3p
- hsa-miR-6756-3p
- hsa-miR-6759-3p
- hsa-miR-6779-3p
- hsa-miR-6792-3p
- hsa-miR-6817-3p
- hsa-miR-6826-3p
- hsa-miR-6855-3p
- hsa-miR-6857-3p
- hsa-miR-6859-5p
- hsa-miR-6873-3p
- hsa-miR-6883-3p
- hsa-miR-6895-3p
- hsa-miR-7110-3p
- hsa-miR-7976
- hsa-miR-8066
- hsa-miR-892c-5p
- hsa-miR-943

microRNA set: DDR2
